intracellular non-membrane-bounded organelle (GO:0043232)
Homo sapiens, miEAA, GO Annotations indirect mature

microRNAs (483):
hsa-let-7e-5p, hsa-miR-1-3p, hsa-miR-1-5p, hsa-miR-101-3p, hsa-miR-106b-5p, hsa-miR-10a-5p, hsa-miR-10b-5p, hsa-miR-1179, hsa-miR-1197, hsa-miR-122-5p, hsa-miR-1229-3p, hsa-miR-1238-3p, hsa-miR-124-3p, hsa-miR-1248, hsa-miR-1253, hsa-miR-1255a, hsa-miR-1255b-2-3p, hsa-miR-1255b-5p, hsa-miR-1257, hsa-miR-125a-3p, hsa-miR-125b-2-3p, hsa-miR-125b-5p, hsa-miR-1260b, hsa-miR-1264, hsa-miR-1267,
hsa-miR-127-5p, hsa-miR-1271-5p, hsa-miR-1276, hsa-miR-1279, hsa-miR-1285-3p, hsa-miR-129-5p, hsa-miR-1291, hsa-miR-1296-5p, hsa-miR-1297, hsa-miR-1298-5p, hsa-miR-1302, hsa-miR-1303, hsa-miR-1304-3p, hsa-miR-130a-3p, hsa-miR-130b-3p, hsa-miR-130b-5p, hsa-miR-132-3p, hsa-miR-1323, hsa-miR-134-5p, hsa-miR-136-5p, hsa-miR-140-5p, hsa-miR-141-5p, hsa-miR-1468-3p, hsa-miR-146a-5p, hsa-miR-148a-3p,
hsa-miR-148b-3p, hsa-miR-149-5p, hsa-miR-151a-3p, hsa-miR-152-3p, hsa-miR-153-3p, hsa-miR-155-5p, hsa-miR-15a-5p, hsa-miR-15b-5p, hsa-miR-16-5p, hsa-miR-17-5p, hsa-miR-181a-5p, hsa-miR-181b-5p, hsa-miR-182-5p, hsa-miR-183-3p, hsa-miR-183-5p, hsa-miR-186-5p, hsa-miR-18a-5p, hsa-miR-1910-5p, hsa-miR-192-3p, hsa-miR-192-5p, hsa-miR-193b-3p, hsa-miR-193b-5p, hsa-miR-194-5p, hsa-miR-195-5p, hsa-miR-196a-3p,
hsa-miR-197-3p, hsa-miR-1976, hsa-miR-19a-3p, hsa-miR-19b-3p, hsa-miR-202-5p, hsa-miR-203b-3p, hsa-miR-204-5p, hsa-miR-205-5p, hsa-miR-206, hsa-miR-20a-3p, hsa-miR-20a-5p, hsa-miR-20b-5p, hsa-miR-21-5p, hsa-miR-211-5p, hsa-miR-2113, hsa-miR-2116-5p, hsa-miR-212-3p, hsa-miR-214-5p, hsa-miR-215-5p, hsa-miR-217-5p, hsa-miR-218-5p, hsa-miR-219a-2-3p, hsa-miR-219b-3p, hsa-miR-22-5p, hsa-miR-221-3p,
hsa-miR-221-5p, hsa-miR-222-3p, hsa-miR-223-3p, hsa-miR-224-3p, hsa-miR-2276-3p, hsa-miR-23b-3p, hsa-miR-24-3p, hsa-miR-2467-3p, hsa-miR-25-3p, hsa-miR-2681-5p, hsa-miR-26a-5p, hsa-miR-26b-5p, hsa-miR-27a-3p, hsa-miR-27b-3p, hsa-miR-298, hsa-miR-29a-3p, hsa-miR-29b-3p, hsa-miR-29c-3p, hsa-miR-301a-3p, hsa-miR-301b-3p, hsa-miR-302a-5p, hsa-miR-302b-5p, hsa-miR-302d-5p, hsa-miR-3064-5p, hsa-miR-3065-3p,
hsa-miR-30a-5p, hsa-miR-3116, hsa-miR-3117-3p, hsa-miR-3118, hsa-miR-3123, hsa-miR-3130-5p, hsa-miR-3136-5p, hsa-miR-3137, hsa-miR-3152-3p, hsa-miR-3169, hsa-miR-3171, hsa-miR-3173-3p, hsa-miR-3173-5p, hsa-miR-3183, hsa-miR-3185, hsa-miR-3187-5p, hsa-miR-3191-5p, hsa-miR-3192-3p, hsa-miR-32-5p, hsa-miR-3200-3p, hsa-miR-323a-3p, hsa-miR-324-5p, hsa-miR-326, hsa-miR-330-5p, hsa-miR-331-3p,
hsa-miR-331-5p, hsa-miR-335-5p, hsa-miR-337-3p, hsa-miR-338-3p, hsa-miR-339-5p, hsa-miR-33a-5p, hsa-miR-33b-5p, hsa-miR-340-3p, hsa-miR-34a-5p, hsa-miR-3529-3p, hsa-miR-3613-3p, hsa-miR-3613-5p, hsa-miR-363-3p, hsa-miR-3646, hsa-miR-3662, hsa-miR-3666, hsa-miR-3667-3p, hsa-miR-367-3p, hsa-miR-367-5p, hsa-miR-3672, hsa-miR-3674, hsa-miR-3678-3p, hsa-miR-3680-3p, hsa-miR-3689a-5p, hsa-miR-3689b-5p,
hsa-miR-3689e, hsa-miR-3689f, hsa-miR-370-3p, hsa-miR-371a-5p, hsa-miR-371b-5p, hsa-miR-372-5p, hsa-miR-373-5p, hsa-miR-374a-5p, hsa-miR-375-3p, hsa-miR-377-5p, hsa-miR-379-3p, hsa-miR-383-3p, hsa-miR-3919, hsa-miR-3927-3p, hsa-miR-3928-5p, hsa-miR-3934-5p, hsa-miR-3973, hsa-miR-3976, hsa-miR-409-5p, hsa-miR-411-3p, hsa-miR-412-3p, hsa-miR-424-5p, hsa-miR-4252, hsa-miR-4276, hsa-miR-4278,
hsa-miR-4279, hsa-miR-4282, hsa-miR-4284, hsa-miR-4287, hsa-miR-4293, hsa-miR-4295, hsa-miR-4297, hsa-miR-4298, hsa-miR-4311, hsa-miR-4317, hsa-miR-4323, hsa-miR-4330, hsa-miR-4432, hsa-miR-4433b-3p, hsa-miR-4434, hsa-miR-4436a, hsa-miR-4439, hsa-miR-4444, hsa-miR-4452, hsa-miR-4457, hsa-miR-4463, hsa-miR-4465, hsa-miR-4469, hsa-miR-4477a, hsa-miR-448,
hsa-miR-4480, hsa-miR-4482-5p, hsa-miR-4485-5p, hsa-miR-4499, hsa-miR-450b-5p, hsa-miR-4513, hsa-miR-4516, hsa-miR-451b, hsa-miR-452-3p, hsa-miR-4522, hsa-miR-4524a-5p, hsa-miR-4524b-3p, hsa-miR-4524b-5p, hsa-miR-4530, hsa-miR-4531, hsa-miR-4533, hsa-miR-4537, hsa-miR-454-3p, hsa-miR-455-3p, hsa-miR-4641, hsa-miR-4643, hsa-miR-4650-3p, hsa-miR-4659a-3p, hsa-miR-4659b-3p, hsa-miR-466,
hsa-miR-4662a-5p, hsa-miR-4677-5p, hsa-miR-4678, hsa-miR-4682, hsa-miR-4684-5p, hsa-miR-4685-3p, hsa-miR-4694-3p, hsa-miR-4696, hsa-miR-4698, hsa-miR-4699-3p, hsa-miR-4704-3p, hsa-miR-4715-3p, hsa-miR-4716-3p, hsa-miR-4719, hsa-miR-4722-3p, hsa-miR-4723-3p, hsa-miR-4723-5p, hsa-miR-4724-3p, hsa-miR-4726-3p, hsa-miR-4742-3p, hsa-miR-4747-3p, hsa-miR-4747-5p, hsa-miR-4753-3p, hsa-miR-4761-5p, hsa-miR-4762-3p,
hsa-miR-4762-5p, hsa-miR-4773, hsa-miR-4776-3p, hsa-miR-4778-3p, hsa-miR-4779, hsa-miR-4786-5p, hsa-miR-4789-3p, hsa-miR-4793-3p, hsa-miR-4794, hsa-miR-4795-5p, hsa-miR-4797-5p, hsa-miR-4802-3p, hsa-miR-483-3p, hsa-miR-483-5p, hsa-miR-484, hsa-miR-490-5p, hsa-miR-496, hsa-miR-497-3p, hsa-miR-497-5p, hsa-miR-498-5p, hsa-miR-5000-3p, hsa-miR-5008-3p, hsa-miR-5010-3p, hsa-miR-503-5p, hsa-miR-507,
hsa-miR-508-5p, hsa-miR-510-5p, hsa-miR-512-5p, hsa-miR-513a-5p, hsa-miR-513b-5p, hsa-miR-5189-5p, hsa-miR-518c-5p, hsa-miR-5196-5p, hsa-miR-5197-3p, hsa-miR-519d-3p, hsa-miR-520d-5p, hsa-miR-520g-3p, hsa-miR-520h, hsa-miR-522-3p, hsa-miR-524-5p, hsa-miR-532-5p, hsa-miR-543, hsa-miR-545-3p, hsa-miR-548aa, hsa-miR-548ac, hsa-miR-548aj-5p, hsa-miR-548ap-3p, hsa-miR-548as-3p, hsa-miR-548at-3p, hsa-miR-548av-5p,
hsa-miR-548aw, hsa-miR-548ay-3p, hsa-miR-548bb-3p, hsa-miR-548c-3p, hsa-miR-548d-3p, hsa-miR-548f-5p, hsa-miR-548g-5p, hsa-miR-548h-3p, hsa-miR-548k, hsa-miR-548m, hsa-miR-548n, hsa-miR-548o-3p, hsa-miR-548p, hsa-miR-548t-3p, hsa-miR-548x-5p, hsa-miR-548z, hsa-miR-557, hsa-miR-5581-5p, hsa-miR-5585-5p, hsa-miR-561-3p, hsa-miR-567, hsa-miR-5693, hsa-miR-5698, hsa-miR-5703, hsa-miR-577,
hsa-miR-579-3p, hsa-miR-580-3p, hsa-miR-582-3p, hsa-miR-583, hsa-miR-587, hsa-miR-589-3p, hsa-miR-593-5p, hsa-miR-6069, hsa-miR-6077, hsa-miR-612, hsa-miR-613, hsa-miR-615-3p, hsa-miR-616-5p, hsa-miR-633, hsa-miR-636, hsa-miR-646, hsa-miR-647, hsa-miR-649, hsa-miR-6499-3p, hsa-miR-6504-3p, hsa-miR-6504-5p, hsa-miR-6505-5p, hsa-miR-6509-5p, hsa-miR-6510-3p, hsa-miR-6510-5p,
hsa-miR-6512-3p, hsa-miR-6514-3p, hsa-miR-6516-5p, hsa-miR-656-5p, hsa-miR-660-5p, hsa-miR-661, hsa-miR-664a-3p, hsa-miR-664a-5p, hsa-miR-664b-3p, hsa-miR-668-3p, hsa-miR-670-3p, hsa-miR-670-5p, hsa-miR-6715a-3p, hsa-miR-6720-5p, hsa-miR-6727-3p, hsa-miR-6732-5p, hsa-miR-6734-3p, hsa-miR-6736-3p, hsa-miR-6737-3p, hsa-miR-6744-5p, hsa-miR-6748-5p, hsa-miR-6752-3p, hsa-miR-6754-3p, hsa-miR-6764-3p, hsa-miR-6769b-3p,
hsa-miR-6770-5p, hsa-miR-6771-3p, hsa-miR-6773-3p, hsa-miR-6775-3p, hsa-miR-6777-3p, hsa-miR-6780a-3p, hsa-miR-6787-3p, hsa-miR-6794-5p, hsa-miR-6799-3p, hsa-miR-6800-5p, hsa-miR-6802-3p, hsa-miR-6802-5p, hsa-miR-6804-5p, hsa-miR-6805-5p, hsa-miR-6806-3p, hsa-miR-6807-3p, hsa-miR-6807-5p, hsa-miR-6811-3p, hsa-miR-6813-3p, hsa-miR-6815-5p, hsa-miR-6822-3p, hsa-miR-6824-3p, hsa-miR-6827-3p, hsa-miR-6831-5p, hsa-miR-6832-3p,
hsa-miR-6837-3p, hsa-miR-6838-5p, hsa-miR-6840-3p, hsa-miR-6842-3p, hsa-miR-6844, hsa-miR-6845-3p, hsa-miR-6849-3p, hsa-miR-6855-3p, hsa-miR-6857-3p, hsa-miR-6860, hsa-miR-6864-3p, hsa-miR-6865-5p, hsa-miR-6867-3p, hsa-miR-6868-3p, hsa-miR-6868-5p, hsa-miR-6870-5p, hsa-miR-6871-3p, hsa-miR-6872-3p, hsa-miR-6873-3p, hsa-miR-6880-3p, hsa-miR-6881-3p, hsa-miR-6890-3p, hsa-miR-6891-5p, hsa-miR-6893-3p, hsa-miR-7-5p,
hsa-miR-7111-3p, hsa-miR-7111-5p, hsa-miR-7113-3p, hsa-miR-7153-3p, hsa-miR-7157-3p, hsa-miR-7158-3p, hsa-miR-758-3p, hsa-miR-759, hsa-miR-760, hsa-miR-764, hsa-miR-765, hsa-miR-766-3p, hsa-miR-767-5p, hsa-miR-7702, hsa-miR-7703, hsa-miR-7846-3p, hsa-miR-8054, hsa-miR-8057, hsa-miR-8070, hsa-miR-8073, hsa-miR-8077, hsa-miR-8485, hsa-miR-873-3p, hsa-miR-877-3p, hsa-miR-92a-3p,
hsa-miR-92b-3p, hsa-miR-93-3p, hsa-miR-93-5p, hsa-miR-939-3p, hsa-miR-942-5p, hsa-miR-944, hsa-miR-96-5p, hsa-miR-99b-3p
